hemochromatosis type 1
Homo sapiens, GenCC gene-disease validity submissions

Identifier: MONDO:0021001

Genes (1):
- HFE (homeostatic iron regulator): definitive (autosomal recessive, ClinGen) PMID:8696333 PMID:9122230; strong (autosomal recessive, Genomics England PanelApp); strong (autosomal recessive, Labcorp Genetics (formerly Invitae)) PMID:20471131 PMID:20800508; definitive (autosomal recessive, Laboratory for Molecular Medicine); 3 more
